Experiment (factor, PMID, method, cell type, species): SALL1 21062744 CHIPCHIP HESC HUMAN
Species: Homo sapiens
Database: ChEA3, literature ChIP-seq library
Content: genes bound by the factor in one published ChIP-seq study

Putative targets (85):
- ACBD4 (acyl-CoA binding domain containing 4)
- AFTPH (aftiphilin)
- AHCTF1 (AT-hook containing transcription factor 1)
- APPBP2 (amyloid beta precursor protein binding protein 2)
- ARID5B (AT-rich interaction domain 5B)
- BNC1 (basonuclin zinc finger protein 1)
- CCDC66 (coiled-coil domain containing 66)
- CD36 (CD36 molecule (CD36 blood group))
- CDCA7 (cell division cycle associated 7)
- CFL2 (cofilin 2)
- CHML (CHM like Rab escort protein)
- CMKLR2 (chemerin chemokine-like receptor 2)
- CNTFR (ciliary neurotrophic factor receptor)
- COBL (cordon-bleu WH2 repeat protein)
- COX18 (cytochrome c oxidase assembly factor COX18)
- DCBLD1 (discoidin, CUB and LCCL domain containing 1)
- DDX17 (DEAD-box helicase 17)
- DDX3X (DEAD-box helicase 3 X-linked)
- DDX59 (DEAD-box helicase 59)
- DGKA (diacylglycerol kinase alpha)
- DNMT3L (DNA methyltransferase 3 like)
- DUSP12 (dual specificity phosphatase 12)
- ECT2 (epithelial cell transforming 2)
- EEF1A1 (eukaryotic translation elongation factor 1 alpha 1)
- ELOVL6 (ELOVL fatty acid elongase 6)
- EVX2 (even-skipped homeobox 2)
- FBXL20 (F-box and leucine rich repeat protein 20)
- FBXO36 (F-box protein 36)
- FGF2 (fibroblast growth factor 2)
- GGPS1 (geranylgeranyl diphosphate synthase 1)
- GNB5 (G protein subunit beta 5)
- GRIA4 (glutamate ionotropic receptor AMPA type subunit 4)
- HMGN5 (high mobility group nucleosome binding domain 5)
- IDH1 (isocitrate dehydrogenase (NADP(+)) 1)
- KBTBD2 (kelch repeat and BTB domain containing 2)
- KDM4C (lysine demethylase 4C)
- KLF6 (KLF transcription factor 6)
- KLHL7 (kelch like family member 7)
- KRI1 (KRI1 homolog)
- LRIG3 (leucine rich repeats and immunoglobulin like domains 3)
- LRP6 (LDL receptor related protein 6)
- MME (membrane metalloendopeptidase)
- MTNR1A (melatonin receptor 1A)
- NFRKB (nuclear factor related to kappaB binding protein)
- NNT (nicotinamide nucleotide transhydrogenase)
- NPTX2 (neuronal pentraxin 2)
- NUDCD1 (NudC domain containing 1)
- NUP43 (nucleoporin 43)
- OMD (osteomodulin)
- OPN3 (opsin 3)
- PARP14 (poly(ADP-ribose) polymerase family member 14)
- PHIP (PHIP subunit of CUL4-Ring ligase complex)
- PHTF1 (putative homeodomain transcription factor 1)
- PICALM (phosphatidylinositol binding clathrin assembly protein)
- PIP4K2C (phosphatidylinositol-5-phosphate 4-kinase type 2 gamma)
- PPIP5K1 (diphosphoinositol pentakisphosphate kinase 1)
- PRSS16 (serine protease 16)
- PRSS50 (serine protease 50)
- PTBP3 (polypyrimidine tract binding protein 3)
- PYM1 (PYM1 exon junction complex associated factor)
- RBM26 (RNA binding motif protein 26)
- RBPMS (RNA binding protein, mRNA processing factor)
- REV3L (REV3 like, DNA directed polymerase zeta catalytic subunit)
- RTN1 (reticulon 1)
- RTN4 (reticulon 4)
- SATB2 (SATB homeobox 2)
- SFTPD (surfactant protein D)
- SMC3 (structural maintenance of chromosomes 3)
- SMURF2 (SMAD specific E3 ubiquitin protein ligase 2)
- SOX5 (SRY-box transcription factor 5)
- SPSB2 (splA/ryanodine receptor domain and SOCS box containing 2)
- TIMELESS (timeless circadian regulator)
- TIMM9 (translocase of inner mitochondrial membrane 9)
- TLE4 (TLE family member 4, transcriptional corepressor)
- TPPP3 (tubulin polymerization promoting protein family member 3)
- TRIM24 (tripartite motif containing 24)
- TRIM33 (tripartite motif containing 33)
- TRIP12 (thyroid hormone receptor interactor 12)
- WDFY2 (WD repeat and FYVE domain containing 2)
- WRAP53 (WD repeat containing antisense to TP53)
- YES1 (YES proto-oncogene 1, Src family tyrosine kinase)
- ZBTB41 (zinc finger and BTB domain containing 41)
- ZFP62 (ZFP62 zinc finger protein)
- ZFP64 (ZFP64 zinc finger protein)
- ZWINT (ZW10 interacting kinetochore protein)
